Organism: Homo sapiens
Source: Enrichr library Rummagene transcription factors
Set type: gene sets mined from supplementary tables of open-access papers
Resource: https://rummagene.com/

Genes (35):
APOBEC4, BCL9L, CPQ, DMRT2, DPH1, DUOX2, EBF1, ECM1, FKBP4, GNB1L, GPR152, GPR173, IFT22, JMJD4, LHFPL5, LMO3, LRTM1, MRPS24, NRN1, OCA2, PTN, RPA2, RPS6KB1, RTP1, RUSC1,
SCGB1A1, SESN1, SH3GLB2, SIM1, TDRD7, TP53, TTLL11, UPK3A, VSX2, ZNF354C

Gene list: PMC3470785-NIHMS377161-supplement-3.pdf-279-ZNF565 ZNF565
Study: PMC3470785
